Disease: platelet-type bleeding disorder 8
Species: Homo sapiens
Database: Rat Genome Database disease ontology annotations
Description: A blood platelet disease characterized by mild to moderate mucocutaneous bleeding and absence of adenosine phosphate induced platelet aggregation that has material basis in homozygous or compound heterozygous mutation in the P2RY12 gene on chromosome 3q.
Identifier: DOID:0060692
Synonyms: ADP platelet receptor P2Y12 defect; BDPLT8; bleeding disorder due to P2RY12 defect; bleeding disorder, P2RY12; bleeding disorder, P2RY12-related; IMPAIRED ADP-INDUCED PLATELET AGGREGATION
Parent terms: is a autosomal recessive disease; is a blood platelet disease; is a Inherited Blood Coagulation Disease; is a Hemorrhage
Evidence codes: IAGP association of genotype and phenotype; ISS sequence or structural similarity

Genes annotated directly (2):
- ITGA2B (integrin subunit alpha 2b): IAGP from ClinVar PMID:11798398
- P2RY12 (purinergic receptor P2Y12): IAGP from OMIM; ISS from MouseDO
